congenital myasthenic syndrome 5
Xenopus laevis, Alliance of Genome Resources disease annotations

A congenital myasthenic syndrome characterized by autosomal recessive inheritance of a defect within the synapse at the neuromuscular junction resulting in prolonged synaptic currents and action potentials that has material basis in homozygous or compound heterozygous mutation in the COLQ gene on chromosome 3p25.

Identifier: DOID:0110667
Synonyms: CMS1C; CMS5; CMS Ic; COLQ-RELATED DISORDER; congenital myasthenic syndrome, Engel type; congenital myasthenic syndrome type Ic
Parent terms: is a autosomal recessive disease; is a congenital myasthenic syndrome
Evidence codes: IEA electronic annotation

Associated genes (2):
- colq.L (collagen-like tail subunit (single strand of homotrimer) of asymmetric acetylcholinesterase L homeolog): implicated via orthology, IEA based on COLQ (Hsa)
- colq.S (collagen-like tail subunit (single strand of homotrimer) of asymmetric acetylcholinesterase S homeolog): implicated via orthology, IEA based on COLQ (Hsa)
